PMC4516574 F5
Homo sapiens, Enrichr library PFOCR Pathways 2023

Study: PMC4516574
Set type: genes read from a pathway figure of a published paper
Resource: https://pfocr.wikipathways.org/

Genes (23):
- IRF9 (interferon regulatory factor 9)
- IRF1 (interferon regulatory factor 1)
- IFI35 (interferon induced protein 35)
- OAS1 (2'-5'-oligoadenylate synthetase 1)
- PSMB8 (proteasome 20S subunit beta 8)
- BAX (BCL2 associated X, apoptosis regulator)
- IFIT1 (interferon induced protein with tetratricopeptide repeats 1)
- IFIT1BL2
- TYK2 (tyrosine kinase 2)
- OAS1G
- OAS1A
- IFIT1BL1
- STAT2 (signal transducer and activator of transcription 2)
- CPTP (ceramide-1-phosphate transfer protein)
- PIAS1 (protein inhibitor of activated STAT 1)
- IFITM1 (interferon induced transmembrane protein 1)
- STAT1 (signal transducer and activator of transcription 1)
- IFNG (interferon gamma)
- JAK1 (Janus kinase 1)
- IFIT3B
- SOCS1 (suppressor of cytokine signaling 1)
- IFIT3 (interferon induced protein with tetratricopeptide repeats 3)
- JAK2 (Janus kinase 2)
